microRNA set: mir-551
Species: Homo sapiens
Database: miEAA, miRBase Family precursor

microRNAs (2):
- hsa-mir-551b
- hsa-mir-551a
